# PMC7069723-elife-54224-supp2.xlsx-Sorted P 0 05 FC 1 5 SYNGO-DOWN SYN

Organism: Homo sapiens
Source: Enrichr library Rummagene signatures
Set type: gene sets mined from supplementary tables of open-access papers
Resource: https://rummagene.com/

Labelled down (18):
- GIT1 (GIT ArfGAP 1)
- LRRTM3 (leucine rich repeat transmembrane neuronal 3)
- DLGAP2 (DLG associated protein 2)
- SHANK1 (SH3 and multiple ankyrin repeat domains 1)
- NETO1 (neuropilin and tolloid like 1)
- CDKL5 (cyclin dependent kinase like 5)
- ANKS1B (ankyrin repeat and sterile alpha motif domain containing 1B)
- DLGAP4 (DLG associated protein 4)
- SHANK2 (SH3 and multiple ankyrin repeat domains 2)
- SYNGAP1 (synaptic Ras GTPase activating protein 1)
- NTRK3 (neurotrophic receptor tyrosine kinase 3)
- ERBIN (erbb2 interacting protein)
- GRIN2B (glutamate ionotropic receptor NMDA type subunit 2B)
- CNKSR2 (connector enhancer of kinase suppressor of Ras 2)
- DLG2 (discs large MAGUK scaffold protein 2)
- CACNG2 (calcium voltage-gated channel auxiliary subunit gamma 2)
- ABL2 (ABL proto-oncogene 2, non-receptor tyrosine kinase)
- GRIN2A (glutamate ionotropic receptor NMDA type subunit 2A)

Study: PMC7069723
